RORC (RAR related orphan receptor C)
Homo sapiens, TransmiR v3, ChIP-seq

Level 1: binding at a predicted promoter (157):
hsa-let-7a-3 hsa-let-7b hsa-mir-101-1 hsa-mir-101-2 hsa-mir-10396a hsa-mir-10396b hsa-mir-10397 hsa-mir-10401 hsa-mir-10522 hsa-mir-1184-1 hsa-mir-1184-2 hsa-mir-1184-3 hsa-mir-1200 hsa-mir-12116 hsa-mir-12124 hsa-mir-12128 hsa-mir-12132 hsa-mir-1231 hsa-mir-124-2 hsa-mir-1243 hsa-mir-1264 hsa-mir-128-2 hsa-mir-1283-1 hsa-mir-129-1 hsa-mir-1298
hsa-mir-1323 hsa-mir-1538 hsa-mir-1911 hsa-mir-1912 hsa-mir-204 hsa-mir-218-2 hsa-mir-219b hsa-mir-23a hsa-mir-24-2 hsa-mir-2681 hsa-mir-27a hsa-mir-3116-1 hsa-mir-3117 hsa-mir-3150a hsa-mir-3150b hsa-mir-3180-1 hsa-mir-3180-2 hsa-mir-3180-3 hsa-mir-3180-4 hsa-mir-3181 hsa-mir-3182 hsa-mir-330 hsa-mir-339 hsa-mir-34a hsa-mir-3605
hsa-mir-3619 hsa-mir-3648-1 hsa-mir-3648-2 hsa-mir-3650 hsa-mir-3665 hsa-mir-3671 hsa-mir-3714 hsa-mir-378d-2 hsa-mir-3921 hsa-mir-4277 hsa-mir-4292 hsa-mir-4300 hsa-mir-4311 hsa-mir-4325 hsa-mir-4477b hsa-mir-448 hsa-mir-4500 hsa-mir-4501 hsa-mir-4505 hsa-mir-450a-1 hsa-mir-450a-2 hsa-mir-450b hsa-mir-4526 hsa-mir-4632 hsa-mir-4665
hsa-mir-4667 hsa-mir-4684 hsa-mir-4688 hsa-mir-4705 hsa-mir-4709 hsa-mir-4720 hsa-mir-4750 hsa-mir-4753 hsa-mir-4760 hsa-mir-4762 hsa-mir-4763 hsa-mir-498 hsa-mir-5002 hsa-mir-505 hsa-mir-512-1 hsa-mir-512-2 hsa-mir-515-1 hsa-mir-515-2 hsa-mir-5190 hsa-mir-5191 hsa-mir-5194 hsa-mir-519c hsa-mir-519e hsa-mir-520a hsa-mir-520e
hsa-mir-520f hsa-mir-526b hsa-mir-542 hsa-mir-548d-2 hsa-mir-548u hsa-mir-550a-2 hsa-mir-5581 hsa-mir-5584 hsa-mir-5680 hsa-mir-5682 hsa-mir-5688 hsa-mir-5707 hsa-mir-572 hsa-mir-579 hsa-mir-582 hsa-mir-585 hsa-mir-6083 hsa-mir-615 hsa-mir-617 hsa-mir-618 hsa-mir-625 hsa-mir-6511a-1 hsa-mir-6511a-2 hsa-mir-663a hsa-mir-6719
hsa-mir-6724-1 hsa-mir-6724-2 hsa-mir-6724-3 hsa-mir-6724-4 hsa-mir-6742 hsa-mir-6770-1 hsa-mir-6770-2 hsa-mir-6770-3 hsa-mir-6780b hsa-mir-6788 hsa-mir-6802 hsa-mir-6803 hsa-mir-6804 hsa-mir-6819 hsa-mir-6825 hsa-mir-6829 hsa-mir-6835 hsa-mir-764 hsa-mir-7846 hsa-mir-7976 hsa-mir-8058 hsa-mir-8065 hsa-mir-8077 hsa-mir-8078 hsa-mir-8082
hsa-mir-8485 hsa-mir-92b hsa-mir-935 hsa-mir-944 hsa-mir-9718 hsa-mir-9901 hsa-mir-9983

Level 2: binding at a promoter supported by high-throughput data (55):
- hsa-mir-1253
- hsa-mir-1258
- hsa-mir-1273a
- hsa-mir-1273h
- hsa-mir-153-2
- hsa-mir-1910
- hsa-mir-198
- hsa-mir-219a-2
- hsa-mir-3151
- hsa-mir-3156-2
- hsa-mir-3171
- hsa-mir-335
- hsa-mir-3609
- hsa-mir-3616
- hsa-mir-3680-1
- hsa-mir-3682
- hsa-mir-3935
- hsa-mir-3938
- hsa-mir-3943
- hsa-mir-4301
- hsa-mir-4317
- hsa-mir-4428
- hsa-mir-4458
- hsa-mir-4635
- hsa-mir-4636
- hsa-mir-4637
- hsa-mir-4649
- hsa-mir-4671
- hsa-mir-4715
- hsa-mir-489
- hsa-mir-5008
- hsa-mir-548w
- hsa-mir-550a-3
- hsa-mir-550b-2
- hsa-mir-551a
- hsa-mir-551b
- hsa-mir-5586
- hsa-mir-5699
- hsa-mir-595
- hsa-mir-6075
- hsa-mir-6079
- hsa-mir-6086
- hsa-mir-6504
- hsa-mir-653
- hsa-mir-6774
- hsa-mir-6828
- hsa-mir-7159
- hsa-mir-7843
- hsa-mir-7854
- hsa-mir-7855
- hsa-mir-8073
- hsa-mir-873
- hsa-mir-876
- hsa-mir-887
- hsa-mir-921
